Organism: Homo sapiens
Source: Harmonizome dataset GeneRIF Biological Term Annotations
Set type: biological term
Association: gene-biological term associations from literature-supported statements describing functions of genes
Measurement: association by literature curation

Genes (75):
FZD1, ITGB3, SPP1, KISS1, TGFB2, FSHR, ATXN8OS, FGFR2, TGFB1, FOXL2, POU5F1, RBP4, CASP3, WNT4, MEIS1, SGTA, SYCP3, ITGAV, FGF2, GSTM1, UTP14C, P2RX7, KITLG, PLA2G7, AURKA,
BMPR2, NTF4, MEIS2, LHCGR, PRDX4, BMPR1B, NR4A1, CYP17A1, TGFB3, AMH, BIRC5, FBN3, PUM1, BRCA2, LEP, ZFPM2, PGR, CRHR2, NR0B1, BMPR1A, NANOG, PPARGC1A, BMP4, ESR2, BRCA1,
VTCN1, TGFBR3, MSMB, ESR1, ADM, IRS1, GNRH1, IRS4, CYP1A1, FGF10, IRS2, LGR5, KLHL1, PPARD, FGFR3, GSTT1, UCN3, FGFR4, NR2F2, PBX1, CYP19A1, PABPC1L, FMR1, BMP7, CRISP3

Gene list: ovaries
Female reproductive organ. (Experimental Factor Ontology, EFO_0000973)
